# positive regulation of bone resorption (GO:0045780)

Organism: Rattus norvegicus
Source: miEAA, GO Annotations indirect mature

microRNAs (3):
rno-miR-21-3p, rno-miR-542-3p, rno-miR-433-3p
